vesicle organization
Candida albicans SC5314, Gene Ontology annotations

A process that is carried out at the cellular level which results in the assembly, arrangement of constituent parts, or disassembly of a vesicle.

Identifier: GO:0016050
Synonyms: vesicle organisation
Parent terms: is a organelle organization
Child terms with annotated genes: vesicle budding from membrane (16); vesicle coat assembly (4); vesicle fusion (21); endosome organization (10)
Aspect: biological process
Evidence codes: IBA biological aspect of ancestor

Genes annotated directly (1):
- SAR1 (Arf family GTPase): involved in, IBA

Further genes annotated to more specific terms (46):
ERG11 VPS41 VAM3 SEC9 CAALFM_C603520CA SYN8 PEP3 AGE3 CAALFM_C202000WA VTI1 CAALFM_C103140WA SEC13 BOI2 CAALFM_C600240CA SEC22 SEC24 CAALFM_C302580CA CAALFM_CR04410WA VPS8 VPS11 CAALFM_C602720CA TLG2 PGA63 CAALFM_C701660CA CAALFM_C504150CA
SSO2 SEC12 CAALFM_C400590CA CAALFM_C302080WA CAALFM_C113690CA GLO3 PEP12 CAALFM_C105980WA SEC23 VPS3 TIP1 CAALFM_C405160CA CAALFM_C102510WA SEC4 CAALFM_C701740CA CAALFM_C203410WA CTA1 CAALFM_C100660CA USO1 ATG15 SNF7
